Gene list: T99-Vena-Cava Male 1W
Species: Rattus norvegicus
Database: Enrichr library MoTrPAC 2023
Set type: genes responding to endurance training in rat tissues
Resource: https://motrpac-data.org/

Up-regulated or higher (50):
Vgll2, Myf6, Casq1, Ryr1, LOC108348081, Myh3, Kcnc4, Tnnt3, AABR07005775.1, Myoz1, AABR07027466.1, Aqp4, Zbtb33, Myl11, Scn4a, Mylk4, Mybpc2, AABR07044416.2, Barx2, Actn3, Tmod4, Popdc3, Sftpa1, Slc5a1, Itgb6,
Pvalb, Gucy2g, Nat8b, Capn3, Rabep2, Myh1, Myl1, Ampd1, Mybpc1, Lbx1, Tnnt1, Tbx15, Acta1, Padi2, Cacna1s, Smtnl1, Kcnq5, LOC100912306, Tnni2, AABR07051562.1, Cacng1, Mylk2, Agbl1, Tnnc2, Neb

Down-regulated or lower (9):
- Gas2l2 (growth arrest-specific 2 like 2)
- Vgf (VGF nerve growth factor inducible)
- Cacna2d4 (calcium voltage-gated channel auxiliary subunit alpha2delta 4)
- H2aj (H2A.J histone)
- Spag4 (sperm associated antigen 4)
- Igsf5 (immunoglobulin superfamily, member 5)
- Cpne1 (copine 1)
- Gzmc (granzyme C)
- Rps4x-ps13 (ribosomal protein S4, X-linked, pseudogene 13)
